nuclear RNA-directed RNA polymerase complex (GO:0031380)
Caenorhabditis elegans, WormEnrichr library GO Cellular Component AutoRIF

Set type: genes linked to the term through PubMed papers that mention both

Genes (9):
ego-1, drh-3, mut-16, rde-10, rde-1, rde-12, rrf-1, rsd-6, rde-11
